Organism: Mus musculus
Source: miEAA, GO Annotations indirect mature

microRNAs (24):
- mmu-miR-466l-5p
- mmu-miR-3473c
- mmu-miR-335-3p
- mmu-miR-760-5p
- mmu-miR-3971
- mmu-miR-1192
- mmu-miR-466k
- mmu-miR-125b-1-3p
- mmu-miR-23a-3p
- mmu-miR-199a-5p
- mmu-miR-466d-5p
- mmu-miR-23b-3p
- mmu-miR-34b-3p
- mmu-miR-495-3p
- mmu-miR-31-5p
- mmu-miR-141-3p
- mmu-miR-1894-5p
- mmu-miR-466i-5p
- mmu-miR-326-3p
- mmu-miR-2136
- mmu-miR-200a-3p
- mmu-miR-330-5p
- mmu-miR-145a-5p
- mmu-miR-17-5p

microRNA set: positive regulation of cardioblast differentiation (GO:0051891)
